Disease: Juvenile Pilocytic Astrocytoma
Species: Homo sapiens
Database: DisGeNET, all sources
UMLS: C0280783
Class: Neoplastic Process

Score 0.3 or more (25):
BRAF, ACVR1, AR, ESR1, ESR2, FGFR1, HGF, HIF1A, KRAS, MET, MMP3, MMP9, NF1, NOTCH1, NOTCH2, NTRK2, PTPN11, NCOA3, LATS1, NDRG1, DLL3, HEY1, HEY2, LATS2, KIAA1549

Score 0.1 to 0.3 (1):
- TP53 (tumor protein p53)

Score below 0.1, mostly text-mined (12):
ABR, BCL2, CD44, EGFR, HOXD8, KDR, KIT, MBP, PTEN, SGSM3, CD276, HOTAIR
